GO term: delta(3)-delta(2)-enoyl-CoA isomerase activity
Species: Xenopus laevis
Database: Gene Ontology annotations
Description: Catalysis of the reactions: a (3Z)-enoyl-CoA = a 4-saturated (2E)-enoyl-CoA or a (3E)-enoyl-CoA = a 4-saturated (2E)-enoyl-CoA.
Identifier: GO:0004165
Synonyms: delta3-cis-delta2-trans-enoyl-CoA isomerase; delta3-delta2 enoyl-CoA isomerase activity
Parent terms: is a intramolecular oxidoreductase activity, transposing C=C bonds
Aspect: molecular function
Evidence codes: IEA electronic annotation

Genes annotated directly: enables, IEA (4):
echs1.L eci1.L eci2.L ehhadh.S
